GO term: response to type III interferon
Species: Canis lupus familiaris
Database: Gene Ontology annotations
Description: Any process that results in a change in state or activity of a cell or an organism (in terms of movement, secretion, enzyme production, gene expression, etc.) as a result of a type III interferon stimulus. Interferon lambda is the only member of the type III interferon found so far.
Identifier: GO:0034342
Synonyms: response to type III IFN
Parent terms: is a response to cytokine; part of innate immune response
Child terms with annotated genes: cellular response to type III interferon (1)
Aspect: biological process
Evidence codes: IEA electronic annotation

Genes annotated directly (1):
- SHFL (shiftless antiviral inhibitor of ribosomal frameshifting): involved in, IEA

Further genes annotated to more specific terms (1):
- IFNG (interferon gamma)
